Transcription factor: ZNF750 (zinc finger protein 750)
Species: Homo sapiens
Database: ChEA3 tissue library, colon
Content: genes co-expressed with the factor in samples of this tissue

Co-expressed genes (300):
XXBAC-BPG181M17.5, THY1, IGKV1-33, IL15RA, HIC1, WDR48, SRD5A3, PTGER2, ATG5, TNRC18P2, FCER1G, ZXDA, CXCR3, RP11-599B13.6, PRR34, SERPINB8, TM9SF1, ABI3, MDK, TMEM11, TPM3P1, HSD17B1, SPSB1, LEMD3, CASP9,
PRRT3, IGKV3D-7, RAB19, TMEM131L, ACBD3, COMMD5, BOLA2, IGKV1D-17, PMS2P7, IGKV1-39, IGLV9-49, IGKV3D-15, CYP39A1, HEATR3, ZG16B, CCL11, IGKV2D-30, RABAC1, ACOX3, CSTF1, DHRSX, IGLV3-27, TYROBP, CCL26, P2RY6,
CH507-42P11.1, PIP4P2, KRTCAP2, OCEL1, IGKV6D-21, CRBN, METTL25, SLC66A3, WDR20, COMMD3-BMI1, CIAPIN1, CIDECP1, POMC, HGH1, APOBEC3D, BLNK, IGKV1-9, RP5-862P8.3, ERICH1, SPIN2B, SSR3, GAPDHP63, SSBP2, ABHD8, AGK,
ATP6V1G1, U2AF1, IGKV1D-16, LTC4S, MED31, POLD4, DPP3, MRPS6, IGKV1-8, ZNF771, GGT5, GAPDHP2, AGTRAP, BOLA2B, ZDHHC13, VRK3, HCFC1R1, RBM42, IGHV4-28, COX17, PMS2P4, RNF181, SLC38A12, SIK3, NOXO1,
SHPK, PM20D1, HCG4P7, SCFD1, TECR, ALKBH3, TEFM, FBXO21, TSPO, P2RY10, TAB1, ARV1, SENP8, DEDD, LAMTOR1, IFIH1, IGKV1-12, CLEC3B, TIMM10B, PI3, TREX1, TPST2, FDX1, CCL8, PDZK1IP1,
CKLF, CD58, POLE4, MAIP1, GEMIN7, RWDD3, ZDHHC4, THAP7, CHMP2B, PLSCR1, RBM45, IKBKB, SLC25A38, RRAS, SLC35E4, HMGN3, MED30, DEGS2, HSD17B10, IGHV4-39, LTA, BTD, NDUFB4P1, PRMT7, SRPRA,
BCL2L2-PABPN1, TMA16, C5orf15, RP11-25H11.1, CH17-270A2.2, EPDR1, SMIM11B, NOG, IGKV1-27, ING2, RAB7B, KRT84, CCL28, PDCL, RP11-438N5.2, CDK2AP2, IGKV2D-24, SNAP23P1, CTD-2370N5.3, GAPDHP40, TMEM92, TIGAR, CD40, GOLGA2P10, IGKV1-37,
TMEM238L, RP11-347J14.4, DHRS7B, AC006509.7, PIGBOS1, PKMP5, MRPL32, RBKS, IGKV1-6, GJD2, FAM120AOS, UBALD2, IGKV1-16, PLA2G10, IL9R, DNAJB6, CTSC, NDUFB2, WDFY1, TOP3A, IL32, SLC35E2A, SPTSSA, LSM2, LRRC47,
GFOD1, HCG4B, IMP3, NUDT8, MFSD6L, NDUFA12, SDHAP1, FOXS1, IGHMBP2, KRT18P31, MED29, TANGO2, ASCC1, PRIMPOL, CLEC1A, ZSWIM4, MAGEH1, LYPD6B, PIK3R4, TNFSF10, NPSR1, MGST2, SOX30, TRBV9, TCIRG1,
PLEKHB1, TMEM25, CNKSR2, IFI27L2, CISD1, MS4A4A, POLR3GL, DNASE1, PCMT1, RP11-1021N1.1, DYNLT2B, COX6B2, FAM86KP, CMTM7, PEX16, AIF1, TAPBP, UNK, TTC7A, NCK1, ANKRD39, C1orf122, ELOB, THAP3, ATP6V1F,
BLOC1S2, NEUROD2, PSMA8, LXN, MED19, SMIM12, C15orf61, EIF1AY, PSEN2, AP1M2, GNG10, RPP25, SMIM22, SINHCAFP3, DPAGT1, RP11-567M21.3, TCN2, EFNA4, SPATA2L, CLEC16A, SNRNP40, SIL1, TICAM2, ZNHIT6, RP11-113I24.1,
MPC1, RP11-111K18.1, MRPL44, LRTM1, SGK3, IER3IP1, ACAA2, MESD, RNASEL, SPDEF, DHRS7, ZNF691, SIGIRR, AC096664.1, RNF121, AC011513.3, DCD, GABBR2, C8orf88, PPM1N, SDHAP3, RIC8B, RP11-80H18.3, KRT8P43, TMEM238
